Organism: Homo sapiens
Source: Enrichr library Rummagene signatures
Set type: gene sets mined from supplementary tables of open-access papers
Resource: https://rummagene.com/

Labelled down (33):
- ADRA1A (adrenoceptor alpha 1A)
- AKR1D1 (aldo-keto reductase family 1 member D1)
- ALDH8A1 (aldehyde dehydrogenase 8 family member A1)
- ANK3 (ankyrin 3)
- APOF (apolipoprotein F)
- BBOX1 (gamma-butyrobetaine hydroxylase 1)
- C7 (complement C7)
- C9 (complement C9)
- CCL19 (C-C motif chemokine ligand 19)
- CD209 (CD209 molecule)
- CD5L (CD5 molecule like)
- CDHR2 (cadherin related family member 2)
- CLEC1B (C-type lectin domain family 1 member B)
- CRHBP (corticotropin releasing hormone binding protein)
- CXCL12 (C-X-C motif chemokine ligand 12)
- CXCL14 (C-X-C motif chemokine ligand 14)
- CYP2C18 (cytochrome P450 family 2 subfamily C member 18)
- CYP2C19 (cytochrome P450 family 2 subfamily C member 19)
- CYP2C9 (cytochrome P450 family 2 subfamily C member 9)
- CYP39A1 (cytochrome P450 family 39 subfamily A member 1)
- CYP3A43 (cytochrome P450 family 3 subfamily A member 43)
- CYP3A5 (cytochrome P450 family 3 subfamily A member 5)
- CYP4A11 (cytochrome P450 family 4 subfamily A member 11)
- CYP4A22 (cytochrome P450 family 4 subfamily A member 22)
- DCN (decorin)
- DNASE1L3 (deoxyribonuclease 1L3)
- DPT (dermatopontin)
- F9 (coagulation factor IX)
- FBP1 (fructose-bisphosphatase 1)
- GHR (growth hormone receptor)
- GLS2 (glutaminase 2)
- GNMT (glycine N-methyltransferase)
- GPM6A (glycoprotein M6A)

Set: PMC8462373-peerj-09-12197-s001.docx-1-Down-regulated DEGs N 63
Study: PMC8462373
